YWHAQ
Homo sapiens, Harmonizome dataset Hub Proteins Protein-Protein Interactions

tyrosine 3-monooxygenase/tryptophan 5-monooxygenase activation protein, theta. This gene product belongs to the 14-3-3 family of proteins which mediate signal transduction by binding to phosphoserine-containing proteins. This highly conserved protein family is found in both plants and mammals, and this protein is 99% identical to the mouse and rat orthologs. This gene is upregulated in patients with amyotrophic lateral sclerosis. It contains in its 5' UTR a 6 bp tandem repeat sequence which is polymorphic, however, there is no correlation between the repeat number and the disease. [provided by RefSeq, Jul 2008] (NCBI Entrez Gene Database, 10971)

Link: http://www.ncbi.nlm.nih.gov/gene/10971
Set type: hub protein
Association: protein-hub protein associations from aggregated protein-protein interaction data
Measurement: association by data aggregation

Genes (168):
CDK11B, GABARAP, EMD, PNKP, CDK14, MPRIP, UBQLN4, ADAM22, MARK2, YWHAH, MARK3, KCNK15, CDKN1B, WDR77, TH, SRSF6, SH3BP2, ARHGEF2, CBL, HSPA8, MAP3K5, HDAC4, CCAR1, BAD, PAK6,
SLC8A3, CSNK1A1L, SPIRE1, ITGB4, TSC2, CSNK2A1, IRS2, YWHAZ, RAF1, KIF5C, PRKCZ, TUBA3C, FXYD1, KIF23, LUC7L2, H3C14, NFATC4, SLC2A4, PAK4, NCOA1, CDK16, YWHAE, RASGRP3, KSR1, HDAC5,
CABIN1, ABL1, DAPK1, MED1, EGFR, BRAF, LARP1, SRSF7, HSPA1A, PDPK1, KMT5B, ESR2, CSNK1G2, KRT1, MDM4, DENND4A, SAMD4B, MEF2D, ESR1, RABEP1, SLC8A2, HAX1, UCP3, TERT, SAMSN1,
YWHAQ, DFFA, FGR, SH3BP4, PRKCQ, LYST, DDX6, MDM2, RGS7, WEE1, PRMT5, RGS3, MST1R, MAGOH, KRT18, TSC1, ARRB1, THRA, TUBA3D, PFKFB2, CDC25B, UNC79, SRSF10, EPB41, NCOA3,
KLC4, KRT9, NRIP1, AR, KLC2, REM1, CRTC2, MTOR, KCNK3, SRSF3, ARRB2, HDAC7, PRKD1, YAP1, MAP3K6, YWHAB, YWHAG, HDLBP, NIF3L1, BCR, NFATC2, CALML5, TPR, SLC8A1, KIF5B,
SACK1G, EDC3, USP8, EPB41L2, KCNK9, UCP2, PANK2, PIK3CB, CSNK1G3, EPB41L3, FSHR, CSNK1D, DISC1, CSNK1E, PPFIBP1, EIF4A3, CDC25C, CAPN3, BAX, ING1, MYC, RAI14, MTNR1B, EML3, KLC3,
CAMK2A, ITGB2, TJP2, E2F1, MAP3K3, KIAA0930, EPB41L1, CSNK1G1, SFN, ZNG1B, SMAD9, SRSF1, PDK1, PI4KB, RPL21, CSNK1A1, CTNNB1, AFDN
